trans-Golgi network membrane
Xenopus laevis, Gene Ontology annotations

The lipid bilayer surrounding any of the compartments that make up the trans-Golgi network.

Identifier: GO:0032588
Synonyms: trans Golgi network membrane
Parent terms: is a organelle membrane; part of trans-Golgi network
Aspect: cellular component
Evidence codes: IEA electronic annotation; ISS sequence or structural similarity

Genes annotated directly: located in, ISS (4):
- lgr5.L (leucine-rich repeat containing G protein-coupled receptor 5 L homeolog)
- ndst1.S (N-deacetylase/N-sulfotransferase (heparan glucosaminyl) 1 S homeolog)
- slc30a6.L (solute carrier family 30 (zinc transporter), member 6 L homeolog)
- slc30a6.S (solute carrier family 30 (zinc transporter), member 6 S homeolog)

Genes annotated directly: located in, IEA (8):
arfip1.L arfip1.S cabp7.L cabp7.S aftph.L aftph.S caln1.S arfip2.L
